Organism: Caenorhabditis elegans
Source: WormEnrichr library Phenotypes WormBase 2018
Set type: genes associated with a phenotype

Genes (20):
- C36B1.14 (Cysteine-rich PDZ-binding protein)
- C40H5.8 (pseudo)
- cal-6 (pseudo)
- cyp-31A2 (CYtochrome P450 family)
- ddx-23 (putative ATP-dependent RNA helicase DDX23)
- eftu-2 (Tr-type G domain-containing protein)
- gfat-2 (glutamine--fructose-6-phosphate transaminase (isomerizing))
- hpo-41 (pseudo)
- mix-1 (Mitotic chromosome and X-chromosome-associated protein mix-1)
- npl-4.1 (Nuclear protein localization protein 4 homolog 1)
- npl-4.2 (Nuclear protein localization protein 4 homolog 2)
- pcn-1 (Proliferating cell nuclear antigen)
- pri-2 (DNA primase large subunit)
- prp-38 (Pre-mRNA-splicing factor 38)
- rpb-3 (DNA-directed RNA polymerase RpoA/D/Rpb3-type domain-containing protein)
- rpn-9 (26S proteasome non-ATPase regulatory subunit 13)
- ruvb-2 (RuvB-like 2)
- sart-3 (Spliceosome associated factor 3, U4/U6 recycling protein)
- spd-5 (Spindle-defective protein 5)
- T04A8.7 (1,4-alpha-glucan branching enzyme)

Gene set: polar body reabsorbed one two early emb WBPhenotype:0001150
